DZIP1 (DAZ interacting zinc finger protein 1)
Homo sapiens, ChEA3 tissue library, ovary

Content: genes co-expressed with the factor in samples of this tissue

Co-expressed genes (300):
TEX26, PKD1L3, POTED, PRAMEF1, CDH9, NBPF22P, ROPN1B, KCNH7, OPRPN, SIGLECL1, RPA4, RP11-497J7.4, GOLGA6L22, RGSL1, PPP1R17, MDGA2, SPACA5, MISFA, TAS2R13, NIPSNAP3B, CFAP65, CTC-490E21.13, UGT3A1, PLAC8L1, ANKRD60,
DDX11L8, SLC10A2, PLA2G1B, AC005040.3, WDR93, CCKAR, GRM3, SMIM2, MBL3P, HTR5BP, RELCH, CPEB1, SNX18P7, API5P1, EI24P3, DHRS7C, AC005307.3, TCEAL5, GALP, SLC17A1, ERC2, UPP2, RP11-546B8.3, RP11-210K20.6, ARHGAP23P1,
RP6-127F18.2, OR7E35P, IQUB, HMGB1P17, H3P38, MTHFD2P7, RPSAP68, SSR1P2, OR4A7P, MAPRE1P1, RP11-758H6.1, RP11-323K10.1, AL590763.5, MAGEE2, RP11-400G3.3, IGHV3-75, OR4A43P, MLECP1, OR4D5, RP11-391J13.1, RP11-560B16.5, OR7E26P, RP11-504E21.1, RP11-485B17.10, RP11-383G6.4,
ZNF705G, OR56A7P, RP11-487I5.4, ACTG1P23, HNRNPKP1, IGHV1OR16-2, THAP12P4, RP11-420O16.2, ADAM20P3, RP11-187E13.3, CTD-2593A12.3, SAP18P3, RP11-25J3.2, NECAP1P2, HMGB3P11, MTATP6P4, RPS4XP14, RP11-430G17.1, DPRX, CNPY1, RP11-737O24.3, HNRNPLP1, OR3A3, RP11-608O8.2, RP11-440D17.2,
CTD-2315A10.2, ASS1P5, BRD9P1, RP11-216N21.1, AP001425.14, RP11-777B9.1, IGKV1D-42, CTD-2299E8.1, ARGFX, CERS3, MAGEB10, KCNS2, RP11-1167A19.6, MIPEPP1, FABP7, ST6GALNAC3, CRB1, INCA1, RP11-314N2.2, AC241377.1, OR7A3P, RP11-794C22.2, TRAV10, RP11-381O7.3, RP11-346I3.2,
BRCC3P1, SCN8A, RMDN2, RP11-629F19.1, KCNH1, RP11-318K12.1, CCDC148, PEBP4, HCRTR2, RP3-486D24.1, LY9, TCERG1L, HNRNPA1P28, FOXN1, TTLL2, RP11-1003J3.1, CHRM1, RP11-465I4.3, RP11-345E19.2, RP4-701O16.5, SLC44A3, XRCC6P2, BRSK1, RP11-123C21.2, CTD-2521M24.13,
SEPTIN12, HMGB3P22, FAAP24, ACTG1P4, RCBTB2P1, AC007237.2, RUNDC3A, RP1-13D10.2, AC004980.10, RPL12P6, MKRN3, OR11H3P, FNBP1P1, FAM149B1P1, PRDM14, OR7E59P, NHLH1, KRT18P55, CCDC77, SUCLA2P2, INSL4, ANKRD62, RP11-2I17.1, GSDMA, CLEC1B,
RP11-624D20.1, KRT16P1, SRRM5, TRPM3, RP11-306I1.1, PGBD4P2, UGT1A11P, NTNG2, PRAMEF18, SRRM4, AC074141.3, MOXD2P, GCSAM, RP3-406C18.2, CHRM5, RP11-257K9.8, KANK3, OR1AB1P, RP11-277J24.1, ZC3H13, CCDC88A, ST13P11, OSBPL6, MTCO3P16, PRR20A,
PRR20B, PRR20D, PRR20E, LAT, LRRC14B, CSAG2, PRR20C, RP3-391O22.3, SIGLEC9, RP11-122L4.2, GAPDHP24, SPATA4, AOX2P, INSC, RP11-224O19.4, EML6, RP11-65N13.6, ASB4, CH17-64J14.4, CACNA1I, RGS14, FAM231B, PROX1, ZFC3H1, OR52N4,
RP11-631M21.7, CICP9, MUC22, GDNF, NF1P8, CTD-2349B8.1, CSAG3, CPA1, RP11-195B21.3, SLC5A8, GEN1, TTLL4, POLR2J2, GXYLT1P3, RP11-350G24.2, RLN3, GXYLT1P4, SLC13A1, NF1P12, AC026150.6, KRT18P54, RPL3L, NBPF5P, ANKRD36BP2, RP11-452D2.2,
RPL3P8, RPL36AP48, ZNF578, CATSPERT, RP11-15G8.1, OR3B1P, NPIPB15, HNRNPA1P40, TTLL13, CEACAM20, MYL6P4, RP11-212D19.5, POTEA, HCN1, DBIL5P2, RP11-147B8.4, LRRC36, CATSPERB, CWF19L1, BCORP1, SCRG1, CELA3B, ZNF285, VN1R21P, RP11-334L9.1,
SUMO2P1, GPR42, UPF2, RP11-775J23.2, LRTM2, RP11-32B5.1, CCDC144BP, GNG7, KRT18P14, TTC21A, NPIPB5, WDR35, ACTL11P, MTCL3, ERHP1, RPSAP41, TSTD3P, RP11-192M23.1, TAC1, SVIL2P, ULK4P2, ADCY10, PRDM7, PSD, NOX5
